Organism: Homo sapiens
Source: Enrichr library Orphanet Augmented 2021
Set type: genes associated with a disease
Resource: http://www.orphadata.org/

Genes (101):
ABCC12, ABCC8, ABLIM2, ACTN2, ADCY2, AGT, AKAP6, ANKS1B, APOD, AQP4, ARPP21, ASB10, ASB5, ATP1A2, ATP2B2, CACNA1S, CACNG1, CADM2, CAMK2A, CAMK2B, CASQ1, CASQ2, CHRM1, CKM, CMYA5,
COBL, COX6A2, CRYAB, CTNNA3, CTXN3, DHRS7C, DLG2, DUSP26, FAIM2, FAM107A, FAM13C, FHL5, FXYD1, GPIHBP1, GRIA2, HHATL, IP6K3, KALRN, KBTBD12, KCNC2, KCNN3, KCNT1, KIF1B, KLHL40, KLHL41,
LDB3, LGI4, LRRC30, LRRC3B, LRRTM3, MAPT, MLIP, MT3, MYADML2, MYBPC1, MYF6, MYH1, MYH2, MYH7, MYL1, MYL3, NDRG2, NKAIN2, NRAP, NRXN1, NT5C1A, NTRK2, NTSR2, OPALIN, OPN4,
PEBP4, PGAM2, PLP1, PMP2, PPFIA2, PPP1R1B, PPP1R3A, RAB40B, RANBP3L, RBFOX1, RYR3, SCN2B, SCN4B, SHISA6, SLC6A1, SLN, SMPX, SMYD1, SORBS1, SPARCL1, STYXL2, TMEFF2, TRDN, USP54, YIPF7,
ZNF385B

Set: MYBPC1-related autosomal recessive non-lethal arthrogryposis multiplex congenita syndrome ORPHA:498693
